# increased spleen weight

Organism: Mus musculus
Source: Mouse Genome Informatics, Mammalian Phenotype annotations of single-gene genotypes

greater than average weight of the organ that functions to filter blood and to store red corpuscles and platelets

Genes whose perturbation gives this phenotype (255):
- C9orf72: C9orf72<tm1.1(KOMP)Mbp>/C9orf72<tm1.1(KOMP)Mbp>
- Fas (Fas cell surface death receptor): Fas<lpr-cg>/Fas<lpr-cg> PMID:2302830; Fas<lpr>/Fas<lpr> PMID:8793508; Fas<lpr>/Fas<lpr> PMID:16365433
- Irf8: Irf8<tm1Hor>/Irf8<tm1Hor> PMID:8861914
- Phf20l1: Phf20l1<em1(IMPC)Tcp>/Phf20l1<em1(IMPC)Tcp>
- Pld4: Pld4<em1(IMPC)Mbp>/Pld4<em1(IMPC)Mbp>
- Mettl23: Mettl23<em1(IMPC)Hmgu>/Mettl23<em1(IMPC)Hmgu>
- Nemp1: Nemp1<em1(IMPC)Mbp>/Nemp1<em1(IMPC)Mbp>
- Gngt2: Gngt2<em1(IMPC)Bay>/Gngt2<em1(IMPC)Bay>
- Cd5: Cd5<tm1.1(KOMP)Mbp>/Cd5<tm1.1(KOMP)Mbp>
- Vps33a: Vps33a<em2(IMPC)Tcp>/Vps33a<+>
- Lbp: Lbp<tm1b(EUCOMM)Hmgu>/Lbp<tm1b(EUCOMM)Hmgu>
- Tal1: Tal1<tm1Por>/Tal1<tm1Por> PMID:18550854
- Scn8a: Scn8a<em1(IMPC)Bay>/Scn8a<+>
- Mllt6: Mllt6<em1(IMPC)Tcp>/Mllt6<em1(IMPC)Tcp>
- Tnr (tenascin R): Tnr<em1(IMPC)Rbrc>/Tnr<em1(IMPC)Rbrc>
- Gpld1: Gpld1<tm1.1(KOMP)Vlcg>/Gpld1<tm1.1(KOMP)Vlcg>
- Cyp2c70: Cyp2c70<em1Sjka>/Cyp2c70<em1Sjka> PMID:35934110
- Npy2r: Npy2r<em1(IMPC)H>/Npy2r<em1(IMPC)H>
- Cdkn1b: Cdkn1b<tm1Ako>/Cdkn1b<tm1Ako> PMID:8646780
- Relb: Relb<tm1Brv>/Relb<tm1Brv> PMID:7834753
- Pdik1l: Pdik1l<em1(IMPC)Mbp>/Pdik1l<em1(IMPC)Mbp>
- Ccne1: Ccne1<tm1Jro>/Ccne1<tm1Jro> PMID:16023597
- Mettl5: Mettl5<em1(IMPC)Hmgu>/Mettl5<em1(IMPC)Hmgu>
- Hgsnat: Hgsnat<tm1a(EUCOMM)Wtsi>/Hgsnat<tm1a(EUCOMM)Wtsi> PMID:27491071
- Epo: Epo<Tg(TAg/Epo)134.3LCPjr>/Epo<Tg(TAg/Epo)134.3LCPjr> PMID:12239150
- Snca: Snca<em1(IMPC)H>/Snca<em1(IMPC)H>
- Rnaseh2a: Rnaseh2a<em1(IMPC)Tcp>/Rnaseh2a<+>
- Fech: Fech<m1Pas>/Fech<m1Pas> PMID:1939658
- Mettl25 (methyltransferase like 25): Mettl25<em1(IMPC)Bay>/Mettl25<em1(IMPC)Bay>
- Ttc9: Ttc9<tm1Vcl>/Ttc9<tm1Vcl> PMID:25798063
- Gba1: Gba1<tm1Rlp>/Gba1<tm1Rlp> PMID:11994410
- Zfpm1 (zinc finger protein, multitype 1): Zfpm1<tm1.1Geab>/Zfpm1<tm1.1Geab> PMID:19927129; Zfpm1<tm1.1Esv>/Zfpm1<tm1.1Esv> PMID:20010697
- Gata1: Gata1<Plt13>/Gata1<+> PMID:16966598
- Rnf20: Rnf20<Gt(RRJ249)Byg>/Rnf20<+> PMID:26854224
- Mgrn1: Mgrn1<em1(IMPC)Tcp>/Mgrn1<+>
- Ahr: Ahr<tm2Bra>/Ahr<tm2Bra> PMID:12621046
- Il10rb: Il10rb<tm1Agt>/Il10rb<tm1Agt> PMID:9463407
- Irf4 (interferon regulatory factor 4): Irf4<em1(IMPC)Mbp>/Irf4<em1(IMPC)Mbp>
- Ryr1: Ryr1<tm1b(EUCOMM)Hmgu>/Ryr1<+>
- Glmp: Glmp<Gt(P084H04)Wrst>/Glmp<Gt(P084H04)Wrst> PMID:24487409
- Slc29a3: Slc29a3<em1(IMPC)Mbp>/Slc29a3<em1(IMPC)Mbp>
- Nfkb2: Nfkb2<Lym1>/Nfkb2<Lym1> PMID:18025196
- Pappa2: Pappa2<tm1Lex>/Pappa2<tm1Lex> PMID:21586553
- Cybb: Cybb<tm2b(KOMP)Wtsi>/Cybb<tm2b(KOMP)Wtsi>
- Hbb: Hbb<tm1Tow>/Hbb<+> PMID:7568113
- Agtr1a: Agtr1a<em1(IMPC)Rbrc>/Agtr1a<em1(IMPC)Rbrc>
- Klf3: Klf3<m1Cmhd>/Klf3<+> PMID:23874215; Klf3<Gt(XS0187)Wtsi>/Klf3<Gt(XS0187)Wtsi> PMID:23874215; Klf3<Gt(CH0516)Wtsi>/Klf3<Gt(CH0516)Wtsi> PMID:23874215
- Ciao2b: Ciao2b<em1(IMPC)Ccpcz>/Ciao2b<+>
- Dcc: Dcc<Tg(H2-Kb-Jak2*V617F)1Shmd>/Dcc<+> PMID:18033315
- Epb42: Epb42<tm1Llp>/Epb42<tm1Llp> PMID:10359562
- Rab2a: Rab2a<em2(IMPC)Tcp>/Rab2a<+>
- Tnip1: Tnip1<tm1.1Pcoh>/Tnip1<tm1.1Pcoh> PMID:21606507; Tnip1<tm1b(EUCOMM)Hmgu>/Tnip1<tm1b(EUCOMM)Hmgu>
- Trp53: Trp53<tm1Sia>/Trp53<tm1Sia> PMID:25671302
- Spin4 (spindlin family, member 4): Spin4<em1Jbn>/Y PMID:36927955; Spin4<em2Jbn>/Y PMID:36927955
- Spi1: Spi1<tm1.3Dgt>/Spi1<tm1.3Dgt> PMID:15146183
- Raver1: Raver1<em1(IMPC)Hmgu>/Raver1<em1(IMPC)Hmgu>
- Mfge8: Mfge8<tm1Osa>/Mfge8<tm1Osa> PMID:15155946
- Dusp16: Dusp16<em1(IMPC)Tcp>/Dusp16<em1(IMPC)Tcp>
- Agpat2: Agpat2<tm1Garg>/Agpat2<tm1Garg> PMID:19187773
- Vhl: Vhl<tm1Mcs>/Vhl<tm1Mcs> PMID:17992257
- Hsh2d: Hsh2d<tm1Viss>/Hsh2d<tm1Viss> PMID:16880512
- Cldn12: Cldn12<tm1.1(KOMP)Vlcg>/Cldn12<tm1.1(KOMP)Vlcg> PMID:31511021
- Myc: Myc<tm1Lbox>/Myc<tm1Lbox> PMID:15687498; Myc<tm1Lbox>/Myc<+> PMID:15687498
- Bcl3: Bcl3<tm1b(EUCOMM)Wtsi>/Bcl3<tm1b(EUCOMM)Wtsi>
- Shmt2 (serine hydroxymethyltransferase 2 (mitochondrial)): Shmt2<em1(IMPC)Bay>/Shmt2<+>
- Lta (lymphotoxin A): Lta<tm1Tab>/Lta<tm1Tab> PMID:7636227; Lta/Tnf<tm1Eug>/Lta/Tnf<tm1Eug> PMID:16406654
- Epas1: Epas1<tm1.1Fsl>/Epas1<tm1.1Fsl> PMID:23640890
- Tnfrsf13b: Tnfrsf13b<tm1Rjb>/Tnfrsf13b<tm1Rjb> PMID:11371359
- Itgal: Itgal<em1(IMPC)H>/Itgal<em1(IMPC)H>
- Mark2: Mark2<tm1Hpw>/Mark2<tm1Hpw> PMID:11287624
- Vps4a: Vps4a<tm1b(EUCOMM)Hmgu>/Vps4a<+>
- Pla2g15: Pla2g15<tm1.1Jash>/Pla2g15<tm1.1Jash> PMID:16880524
- Mir144: Mir144/Mir451a<tm1.1Mjwe>/Mir144/Mir451a<tm1.1Mjwe> PMID:20679398
- Ank1: Ank1<MRI23420>/Ank1<MRI23420> PMID:22723917; Ank1<MRI23420>/Ank1<+> PMID:22723917
- Sirpa: Sirpa<tm1b(EUCOMM)Hmgu>/Sirpa<tm1b(EUCOMM)Hmgu>
- Bco2: Bco2<tm1Dnp>/Bco2<tm1Dnp> PMID:20962153
- Kiss1r: Kiss1r<tm1.1Lex>/Kiss1r<tm1.1Lex> PMID:22067321; Kiss1r<tm1.1(KOMP)Vlcg>/Kiss1r<tm1.1(KOMP)Vlcg>
- Ppbp: Ppbp<tm1.1(KOMP)Vlcg>/Ppbp<tm1.1(KOMP)Vlcg>
- Rnf115: Rnf115<em1(IMPC)H>/Rnf115<em1(IMPC)H>
- Coro1a: Coro1a<Lmb3-MRL/MpScr>/Coro1a<Lmb3-MRL/MpScr> PMID:17548658
- Dusp6: Dusp6<tm1Jmol>/Dusp6<tm1Jmol> PMID:18753132
- Eif2ak1: Eif2ak1<em1(IMPC)Bay>/Eif2ak1<em1(IMPC)Bay>
- Hspbap1 (Hspb associated protein 1): Hspbap1<tm1b(EUCOMM)Hmgu>/Hspbap1<tm1b(EUCOMM)Hmgu>
- Ldha: Ldha<a-m1Neu>/Ldha<a-m1Neu> PMID:3595765
- Arf4: Arf4<tm1b(KOMP)Wtsi>/Arf4<+>
- Dck: Dck<tm1.1Radu>/Dck<tm1.1Radu> PMID:20080663
- Cox6b1: Cox6b1<em1(IMPC)Tcp>/Cox6b1<+>
- Slc4a4: Slc4a4<tm1.1Slin>/Slc4a4<tm1.1Slin> PMID:21228764
- Aif1l: Aif1l<tm1b(EUCOMM)Wtsi>/Aif1l<tm1b(EUCOMM)Wtsi>
- Mlh1: Mlh1<tm1b(EUCOMM)Hmgu>/Mlh1<tm1b(EUCOMM)Hmgu>
- P2ry14: P2ry14<tm1.1Shbg>/P2ry14<tm1.1Shbg> PMID:24993824
- Junb: Junb<tm1b(EUCOMM)Hmgu>/Junb<+>
- Col4a5: Col4a5<tm1b(EUCOMM)Wtsi>/Col4a5<tm1b(EUCOMM)Wtsi>
- Apbb1ip: Apbb1ip<em1(IMPC)Ccpcz>/Apbb1ip<em1(IMPC)Ccpcz>
- Procr: Procr<tm1.1Pcl>/Procr<tm1.1Pcl> PMID:26045607
- Epgn: Epgn<tm1.1Msdr>/Epgn<tm1.1Msdr> PMID:23142483
- Rap1gap: Rap1gap<em1(IMPC)H>/Rap1gap<em1(IMPC)H>
- Naxe: Naxe<tm1b(EUCOMM)Hmgu>/Naxe<tm1b(EUCOMM)Hmgu>
- Knop1: Knop1<tm1b(EUCOMM)Wtsi>/Knop1<tm1b(EUCOMM)Wtsi>
- Fbn1: Fbn1<em1(IMPC)H>/Fbn1<+>
- Mir146: Mir146<tm1.1Bal>/Mir146<tm1.1Bal> PMID:21576471; Mir146<tm2.1Bal>/Mir146<tm2.1Bal> PMID:21555486
- Gpr146: Gpr146<em1(IMPC)H>/Gpr146<em1(IMPC)H>
- Cycs: Cycs<tm1Mak>/Cycs<tm1Mak> PMID:15907471
- Epg5: Epg5<em1(IMPC)H>/Epg5<em1(IMPC)H>
- Ackr5: Gpr182<tm2b(KOMP)Wtsi>/Gpr182<tm2b(KOMP)Wtsi>
- Lipa (lipase A, lysosomal acid type): Lipa<tm1Hodu>/Lipa<tm1Hodu> PMID:11290820
- Kif15: Kif15<em1Lium>/Kif15<em1Lium> PMID:36934586
- Trex1: Trex1<tm1.1Fwpe>/Trex1<tm1.1Fwpe> PMID:25848017; Trex1<em3Gpt>/Trex1<em3Gpt> PMID:36217001; Trex1<em1(IMPC)Ccpcz>/Trex1<em1(IMPC)Ccpcz>
- Ctsa: Ctsa<tm2b(EUCOMM)Hmgu>/Ctsa<tm2b(EUCOMM)Hmgu>
- Cd72: Cd72<tm1Tsub>/Cd72<tm1Tsub> PMID:23616572
- Peli1: Peli1<tm1b(EUCOMM)Wtsi>/Peli1<tm1b(EUCOMM)Wtsi>
- Spo11: Spo11<tm2b(KOMP)Wtsi>/Spo11<tm2b(KOMP)Wtsi>
- Cxcr2 (C-X-C motif chemokine receptor 2): Cxcr2<tm1Mwm>/Cxcr2<tm1Mwm> PMID:16094689
- Tpi1: Tpi1<a-m6Neu>/Tpi1<a-m6Neu> PMID:19220926
- Btbd16: Btbd16<tm2b(EUCOMM)Hmgu>/Btbd16<tm2b(EUCOMM)Hmgu>
- Prkab1: Prkab1<tm1b(KOMP)Wtsi>/Prkab1<tm1b(KOMP)Wtsi>; Prkab1<tm1b(KOMP)Wtsi>/Prkab1<tm1b(KOMP)Wtsi> PMID:27666489; Prkab1<em1(IMPC)Bay>/Prkab1<em1(IMPC)Bay>
- Csf1r: Csf1r<tm1Ers>/Csf1r<tm1Ers> PMID:11756160
- Hmox2: Hmox2<tm1b(EUCOMM)Hmgu>/Hmox2<tm1b(EUCOMM)Hmgu>
- Etv6: Etv6<em1(IMPC)Rbrc>/Etv6<+>
- Stim1: Stim1<tm3Ics>/Stim1<+> PMID:30576443
- Usp21: Usp21<tm1.1Jhy>/Usp21<tm1.1Jhy> PMID:24493797
- Dock2: Dock2<tm1b(EUCOMM)Wtsi>/Dock2<tm1b(EUCOMM)Wtsi>
- Mtarc1: Mtarc1<em1(IMPC)H>/Mtarc1<em1(IMPC)H>
- Prep: Prep<Gt(RRM213)Byg>/Prep<+> PMID:19564876
- Tox: Tox<tm1b(KOMP)Wtsi>/Tox<tm1b(KOMP)Wtsi>
- Ids: Ids<tm1Muen>/Y PMID:17876721
- Fam76b: Fam76b<Gt(IST14004H1)Tigm>/Fam76b<Gt(IST14004H1)Tigm> PMID:37643469
- Inpp5d (inositol polyphosphate-5-phosphatase D): Inpp5d<tm1Rkh>/Inpp5d<tm1Rkh> PMID:9620849
- Zfand2b: Zfand2b<tm1Otin>/Zfand2b<tm1Otin> PMID:26692333
- Prdx1: Prdx1<tm1Rave>/Prdx1<tm1Rave> PMID:12891360
- Nhlh2: Nhlh2<tm1b(KOMP)Mbp>/Nhlh2<tm1b(KOMP)Mbp>
- Klf1: Klf1<Nan>/Klf1<+> PMID:19409822
- Bcl2l11: Bcl2l11<tm1.1Ast>/Bcl2l11<tm1.1Ast> PMID:19651893; Bcl2l11<tm1.1Boui>/Bcl2l11<tm1.1Boui> PMID:19651893; Bcl2l11<tm2.1Boui>/Bcl2l11<tm2.1Boui> PMID:19651893; 4 more
- Hcst: Hcst<tm1.1Dnax>/Hcst<tm1.1Dnax> PMID:17100879
- Id3: Id3<em1(IMPC)Mbp>/Id3<em1(IMPC)Mbp>
- Bok: Bok<tm1.1Ast>/Bok<tm1.1Ast> PMID:22281706
- Dhx40 (DEAH-box helicase 40): Dhx40<tm1b(KOMP)Wtsi>/Dhx40<tm1b(KOMP)Wtsi>
- Abcg8: Abcg8<tm1b(KOMP)Wtsi>/Abcg8<tm1b(KOMP)Wtsi>
- Itgad: Itgad<tm1.1Zimm>/Itgad<tm1.1Zimm> PMID:18097061
- Prkaa1: Prkaa1<tm1Sbj>/Prkaa1<tm1Sbj> PMID:19050047
- Scarb1: Scarb1<tm1b(EUCOMM)Wtsi>/Scarb1<tm1b(EUCOMM)Wtsi>
- Tnfsf11: Tnfsf11<tm1Pngr>/Tnfsf11<tm1Pngr> PMID:9950424; Tnfsf11<tm1.2Htaka>/Tnfsf11<tm1.2Htaka> PMID:21909105
- Ttc7: Ttc7<fsn-Jic>/Ttc7<fsn-Jic> PMID:16093647
- Havcr2: Havcr2<tm1b(KOMP)Wtsi>/Havcr2<tm1b(KOMP)Wtsi>
- Tlr8 (toll-like receptor 8): Tlr8<tm1Vlcg>/Tlr8<tm1Vlcg> PMID:20811154
- Npm1: Npm1<tm1Hft>/Npm1<+> PMID:23226219
- Tlr4: Tlr4<lps-del>/Tlr4<lps-del> PMID:8982246; Tlr4<lps-n>/Tlr4<lps-n> PMID:8982246
- C4b: C4b<tm1Crr>/C4b<tm1Crr> PMID:11067882
- Pomk: Pomk<em1(IMPC)Hmgu>/Pomk<+>
- Lcn2: Lcn2<tm1Aade>/Lcn2<tm1Aade> PMID:20332347
- Ctsg (cathepsin G): Ctsg<tm3.1(PML/RARA)Ley>/Ctsg<+> PMID:20647568; Ctsg<tm2.1(PML/RARA)Ley>/Ctsg<+> PMID:20647568
- Zcchc17: Zcchc17<em1(IMPC)Hmgu>/Zcchc17<em1(IMPC)Hmgu>
- Mpig6b: Mpig6b<tm1.1(KOMP)Vlcg>/Mpig6b<tm1.1(KOMP)Vlcg>
- Acsl5: Acsl5<tm1.1(KOMP)Vlcg>/Acsl5<tm1.1(KOMP)Vlcg>
- Fdx2: Fdx2<em1(IMPC)Rbrc>/Fdx2<em1(IMPC)Rbrc>
- Spta1: Spta1<sph-3J>/Spta1<sph-3J> PMID:20056793; Spta1<sph-4J>/Spta1<sph-4J> PMID:20056793
- Nr1h4: Nr1h4<tm1.1Mbj>/Nr1h4<tm1.1Mbj> PMID:23700488
- Rasgrp1: Rasgrp1<tm1.1Wz>/Rasgrp1<tm1.1Wz> PMID:22719950
- Ccl25: Ccl25<em1(IMPC)H>/Ccl25<em1(IMPC)H>
- Etfb: Etfb<em1(IMPC)Hmgu>/Etfb<+>
- Cacna2d2: Cacna2d2<em1(IMPC)Mbp>/Cacna2d2<+>
- Timd6: Timd6<tm1b(KOMP)Wtsi>/Timd6<+>
- Grk6 (G protein-coupled receptor kinase 6): Grk6<tm1.1Mca>/Grk6<tm1.1Mca> PMID:23443560
- Ndfip1: Ndfip1<Gt(RRD002)Byg>/Ndfip1<Gt(RRD002)Byg> PMID:17137798
- Ngp: Ngp<tm1b(KOMP)Wtsi>/Ngp<tm1b(KOMP)Wtsi>
- Loricrin: Loricrin<tm1.1(KOMP)Vlcg>/Loricrin<tm1.1(KOMP)Vlcg>
- Prdm13: Prdm13<em1(IMPC)Tcp>/Prdm13<em1(IMPC)Tcp>
- Mc2r: Mc2r<tm1Dchi>/Mc2r<tm1Dchi> PMID:17989225
- Hsd17b3: Hsd17b3<tm1.2Mpo>/Hsd17b3<tm1.2Mpo> PMID:32190925
- Dcaf5: Dcaf5<em1(IMPC)Ccpcz>/Dcaf5<em1(IMPC)Ccpcz>
- Traf3ip2: Traf3ip2<tm1.1Lix>/Traf3ip2<tm1.1Lix> PMID:22585710
- Ccl17: Ccl17<em1(IMPC)H>/Ccl17<em1(IMPC)H>
- Apoe: Apoe<tm1Unc>/Apoe<tm1Unc> PMID:10744782
- Mapkbp1: Mapkbp1<tm1b(EUCOMM)Hmgu>/Mapkbp1<tm1b(EUCOMM)Hmgu>
- Irag1: Irag1<em1(IMPC)Ccpcz>/Irag1<em1(IMPC)Ccpcz>
- Slc7a7: Slc7a7<Gt(OST41878)Lex>/Slc7a7<Gt(OST41878)Lex> PMID:17376816
- Slc3a1: Slc3a1<tm1.1(KOMP)Vlcg>/Slc3a1<tm1.1(KOMP)Vlcg>
- Marveld2: Marveld2<tm1.1Sria>/Marveld2<tm1.1Sria> PMID:23979167
- Tmprss6: Tmprss6<tm1Dgen>/Tmprss6<tm1Dgen> PMID:20200349
- Lyn: Lyn<tm1b(EUCOMM)Hmgu>/Lyn<tm1b(EUCOMM)Hmgu>
- Oca2: Oca2<p-23DFiOD>/Oca2<p-x> PMID:11074018; Oca2<p-30PUb>/Oca2<p-x> PMID:15051828
- Cabp1: Cabp1<tm1b(EUCOMM)Wtsi>/Cabp1<tm1b(EUCOMM)Wtsi>
- Lrrk1: Lrrk1<tm1b(KOMP)Wtsi>/Lrrk1<tm1b(KOMP)Wtsi>
- Egr1: Egr1<tm1Jmi>/Egr1<tm1Jmi> PMID:17420284
- Ezh2: Ezh2<em1Jbn>/Ezh2<+> PMID:29244146
- Egln1: Egln1<tm1.1Fsl>/Egln1<+> PMID:24121508; Egln1<tm2.2Fsl>/Egln1<+> PMID:24121508
- Lgmn: Lgmn<tm1Ihn>/Lgmn<tm1Ihn> PMID:19106291
- Lat: Lat<tm1.1Mal>/Lat<tm1.1Mal> PMID:29902238
- Rpusd2: Rpusd2<tm1b(KOMP)Wtsi>/Rpusd2<tm1b(KOMP)Wtsi>
- Sell: Sell<tm1b(EUCOMM)Hmgu>/Sell<tm1b(EUCOMM)Hmgu>
- Tnf: Lta/Tnf<tm1Eug>/Lta/Tnf<tm1Eug> PMID:16406654
- Ryr2: Ryr2<tm1.1Hnis>/Ryr2<tm1.1Hnis> PMID:25087098
- Panx2: Panx2<tm1b(KOMP)Wtsi>/Panx2<tm1b(KOMP)Wtsi>
- Rgs4: Rgs4<em1(IMPC)H>/Rgs4<em1(IMPC)H>
- Mir451a: Mir144/Mir451a<tm1.1Mjwe>/Mir144/Mir451a<tm1.1Mjwe> PMID:20679398
- Prdx2 (peroxiredoxin 2): Prdx2<tm1Yu>/Prdx2<tm1Yu> PMID:12586629
- Nfe2l2: Nfe2l2<tm1Ywk>/Nfe2l2<tm1Ywk> PMID:15210949; Nfe2l2<tm1Mym>/Nfe2l2<tm1Mym> PMID:11576348
- Ulk1: Ulk1<tm1.1Thsn>/Ulk1<tm1.1Thsn> PMID:18539900
- Dnase1l3: Dnase1l3<em1(IMPC)Mbp>/Dnase1l3<em1(IMPC)Mbp>
- Lcmt1: Lcmt1<em1(IMPC)Rbrc>/Lcmt1<+>
- Trpc1 (transient receptor potential cation channel, subfamily C, member 1): Trpc1<em1(IMPC)H>/Trpc1<em1(IMPC)H>
- hubb: hubb/hubb PMID:4086788
- Spred1: Spred1<em1(IMPC)Ccpcz>/Spred1<em1(IMPC)Ccpcz>
- Ctdspl2 (CTD small phosphatase like 2): Ctdspl2<tm2b(KOMP)Wtsi>/Ctdspl2<+>
- Nelfa: Nelfa<em1(IMPC)Tcp>/Nelfa<+>
- Slc20a1: Slc20a1<tm1Lbek>/Slc20a1<tm1Lbek> PMID:20161774
- Cul5: Cul5<tm1.1(KOMP)Vlcg>/Cul5<+>
- Cdkn1a: Cdkn1a<tm1Tyj>/Cdkn1a<tm1Tyj> PMID:10655105
- Cdk12: Cdk12<em1(IMPC)Tcp>/Cdk12<+>
- Rasa3: Rasa3<hlb381>/Rasa3<hlb381> PMID:33370780; Rasa3<scat>/Rasa3<scat> PMID:33370780
- Spic: Spic<tm1.1Kmm>/Spic<tm1.1Kmm> PMID:19037245; Spic<tm1Kmm>/Spic<tm1Kmm> PMID:19037245
- Dbnl: Dbnl<tm1Jwnd>/Dbnl<tm1Jwnd> PMID:16601697; Dbnl<tm1Jwnd>/Dbnl<+> PMID:16601697
- Idua: Idua<em1(IMPC)Hmgu>/Idua<em1(IMPC)Hmgu>
- Foxp3: Foxp3<sf>/Y PMID:2053595; Foxp3<sf>/Y PMID:2320565
- Fer: Fer<em1(IMPC)Tcp>/Fer<+>
- Diaph1: Diaph1<tm1Asal>/Diaph1<tm1Asal> PMID:17699759
- Kcnn4: Kcnn4<tm1Rklr>/Kcnn4<tm1Rklr> PMID:19037656
- Slfn14: Slfn14<em1Nvm>/Slfn14<+> PMID:33496736
- Nfil3: Nfil3<tm1.1(KOMP)Vlcg>/Nfil3<tm1.1(KOMP)Vlcg>
- Ppp1r15a: Ppp1r15a<tm1.1Ajf>/Ppp1r15a<tm1.1Ajf> PMID:16478986
- Mri1: Mri1<em1(IMPC)Bay>/Mri1<em1(IMPC)Bay>
- Steap3: Steap3<tm1.1Atel>/Steap3<tm1.1Atel> PMID:18617898
- E2f2 (E2F transcription factor 2): E2f2<tm1Zubi>/E2f2<tm1Zubi> PMID:11754817
- Dido1: Dido1<tm1Cmar>/Dido1<tm1Cmar> PMID:16127461; Dido1<tm1Cmar>/Dido1<+> PMID:16127461
- Fasl: Fasl<gld>/Fasl<gld> PMID:21479271; Fasl<tm1.1Bksa>/Fasl<tm1.1Bksa> PMID:21479271; Fasl<gld>/Fasl<gld> PMID:15096538
- Glrb: Glrb<em1(IMPC)Tcp>/Glrb<+>
- Ppia: Ppia<em1(IMPC)Mbp>/Ppia<em1(IMPC)Mbp>
- Chst10: Chst10<em1(IMPC)Hmgu>/Chst10<em1(IMPC)Hmgu>
- Agbl4: Agbl4<Tn(pb-Act-RFP)1.080115015-HRAZhu>/Agbl4<Tn(pb-Act-RFP)1.080115015-HRAZhu> PMID:25332286
- Asah1: Asah1<tm1Medin>/Asah1<tm1Medin> PMID:23681708
- Add2: Add2<tm1Feb>/Add2<tm1Feb> PMID:10845937
- Aire: Aire<tm1Pltn>/Aire<tm1Pltn> PMID:16709926
- Bhmt: Bhmt<tm1b(EUCOMM)Hmgu>/Bhmt<tm1b(EUCOMM)Hmgu>
- Bcl2l12: Bcl2l12<tm1.1(KOMP)Vlcg>/Bcl2l12<tm1.1(KOMP)Vlcg>
- Unc93b1: Unc93b1<tm1.1Kmiy>/Unc93b1<tm1.1Kmiy> PMID:21683627
- Pfkm: Pfkm<tm1Fbos>/Pfkm<tm1Fbos> PMID:19696889
- Ppt2: Ppt2<tm1Hof>/Ppt2<tm1Hof> PMID:14528005
- Pgm3: Pgm3<mld1>/Pgm3<mld1> PMID:17548465
- Gpi1: Gpi1<b-m1Neu>/Gpi1<b-m1Neu> PMID:8417789; Gpi1<b-m2Neu>/Gpi1<b-m2Neu> PMID:8417789
- Notch3: Notch3<tm1.1(KOMP)Vlcg>/Notch3<tm1.1(KOMP)Vlcg>
- Gigyf2: Gigyf2<tm1b(EUCOMM)Wtsi>/Gigyf2<tm1b(EUCOMM)Wtsi>
- Abcb4: Abcb4<em1(IMPC)H>/Abcb4<em1(IMPC)H>
- Ajuba: Ajuba<em1(IMPC)H>/Ajuba<em1(IMPC)H>
- Rc3h1: Rc3h1<tm1.2Mass>/Rc3h1<tm1.2Mass> PMID:21844204; Rc3h1<san>/Rc3h1<+> PMID:22700722
- Nmnat3: Nmnat3<Gt(3020)Tgen>/Nmnat3<Gt(3020)Tgen> PMID:24739386
- Bsg: Bsg<tm1Tmu>/Bsg<tm1Tmu> PMID:25891969
- Tmem138: Tmem138<tm1b(EUCOMM)Wtsi>/Tmem138<tm1b(EUCOMM)Wtsi>
- Plekha5: Plekha5<em1(IMPC)Tcp>/Plekha5<em1(IMPC)Tcp>
- Fbxo7: Fbxo7<tm1a(EUCOMM)Wtsi>/Fbxo7<tm1a(EUCOMM)Wtsi> PMID:30840666
- Foxred1: Foxred1<em1(IMPC)Bay>/Foxred1<+>
- Tbk1 (TANK-binding kinase 1): Tbk1<tm1.1Lex>/Tbk1<tm1.1Lex> PMID:20651301
- Alox15: Alox15<tm1Fun>/Alox15<tm1Fun> PMID:17043146
- Itch: Itch<tm1b(EUCOMM)Hmgu>/Itch<tm1b(EUCOMM)Hmgu>
- Hk1: Hk1<dea>/Hk1<dea> PMID:11783948
- Slc11a2: Slc11a2<mk>/Slc11a2<mk> PMID:5427253

Identifier: MP:0004952
Synonyms: increased splenic weight
Parent terms: is a enlarged spleen; is a abnormal spleen weight
